GO term: UDP-alpha-D-glucose metabolic process
Species: Drosophila melanogaster
Database: Gene Ontology annotations
Description: The chemical reactions and pathways involving UDP-alpha-D-glucose, a substance composed of alpha-D-glucose in glycosidic linkage with uridine diphosphate.
Identifier: GO:0006011
Synonyms: UDP-glucose metabolism
Parent terms: is a nucleotide-sugar metabolic process
Child terms with annotated genes: UDP-glucosylation (1); UDP-alpha-D-glucose biosynthetic process (2)
Aspect: biological process
Evidence codes: IBA biological aspect of ancestor; IDA direct assay; IEA electronic annotation; IMP mutant phenotype; ISS sequence or structural similarity

Genes annotated directly (2):
- Galt (Galactose-1-phosphate uridylyltransferase): involved in, IMP PMID:20519569
- UGP (UDP-glucose pyrophosphorylase): involved in, IDA PMID:22132858; IEA; ISS; IBA

Further genes annotated to more specific terms (2):
- Uggt (UDP-glucose-glycoprotein glucosyltransferase)
- Gale (UDP-galactose 4'-epimerase)
